Organism: Caenorhabditis elegans
Source: WormEnrichr library Coexpression Predicted GO Biological Process 2018
Set type: genes predicted for the term from their co-expression with genes already linked to it

Genes (199):
apy-1, pyk-2, pcp-4, oatr-1, haao-1, gpd-3, C18B2.5, klf-1, mans-2, acox-1.4, vha-20, aagr-1, lonp-2, F19C7.4, K07E3.4, lys-1, fat-6, mrp-1, R102.4, sdha-1, asp-1, daf-22, asp-3, ech-5, ctsa-2,
spp-5, Y47G6A.5, acox-1.1, F56F10.1, acl-7, dpyd-1, kcc-2, amt-4, gas-1, C31H5.6, sek-4, hyl-2, pod-2, pgp-3, haf-4, W02B12.1, Y32F6A.4, K02F3.2, ech-7, asm-2, acox-1.6, elo-5, acox-1.5, adt-2, AC3.5,
Y51B9A.9, vha-6, pmt-1, nep-2, srp-6, clec-52, abt-4, asb-2, asg-2, Y70G10A.3, C26B9.5, pmt-2, ttm-5, sma-10, mlc-1, pcp-1, gst-42, B0395.3, rhr-1, slc-36.2, Y32F6A.5, gsnl-1, cyp-34A9, spp-2, F09E5.3,
F09C8.1, bcat-1, fat-4, C14H10.3, lipl-5, ctl-2, F35C8.5, bli-3, sgk-1, hgo-1, pept-1, C01B10.3, inx-16, catp-7, nhx-8, vha-16, spl-1, ctsa-1.2, kcc-1, nspg-6, abhd-3.2, gta-1, pgp-10, ncr-1, ctsa-1.1,
T16G12.1, lgmn-1, Y32F6B.1, pcp-3, R07E3.1, cept-1, hacl-1, mrp-3, nhx-2, pbo-4, cpr-5, smf-3, F32H5.1, acly-1, ldp-1, tdo-2, pah-1, dcar-1, vha-4, got-1.2, asp-6, cyp-33C7, fce-1, R08F11.1, nrf-5,
cyp-33C9, srdh-1, smp-2, snf-3, bar-1, acox-3, fbl-1, cyp-35A2, elo-6, haf-9, ctsa-3.1, gba-1, C38H2.2, gly-5, cdf-2, zipt-2.1, gpd-2, cpr-4, itr-1, dhcr-24, nhr-8, asp-4, Y38F2AR.12, K12H4.7, F07A11.5,
csq-1, bas-1, fat-2, cnnm-2, prx-5, R09F10.1, spl-3, T04B8.5, sptl-1, nkb-3, nhr-80, fshr-1, cpz-2, asp-5, dhp-1, F11F1.1, C04E12.4, maoc-1, upb-1, dhs-28, hpd-1, gcp-2.1, elo-9, asp-2, Y51A2D.13,
Y7A5A.1, ace-2, cbl-1, kmo-1, endu-2, ctsa-4.1, pcp-2, col-42, Y105C5A.24, elo-2, ugt-23, cdr-2, Y16B4A.2, strt-10, tmem-135, act-5, cpna-1, B0303.11, K08D8.5, vha-5, kynu-1, aagr-2, C49C3.9, gtl-1

Set: glycosylceramide catabolic process (GO:0046477)
